Transcription factor: AT3G62240
Species: Arabidopsis thaliana
Database: AGRIS AtRegNet

Confirmed direct targets, PMID 25533953 (1):
AT4G26220
